# cullin-RING ubiquitin ligase complex

Organism: Caenorhabditis elegans
Source: Gene Ontology annotations
Aspect: cellular component
Evidence codes: IBA biological aspect of ancestor; IEA electronic annotation

Any ubiquitin ligase complex in which the catalytic core consists of a member of the cullin family and a RING domain protein; the core is associated with one or more additional proteins that confer substrate specificity.

Genes annotated directly (1):
- rbx-1 (RING-box protein 1): part of, IBA

Genes annotated directly: part of, IEA (6):
- cul-3 (Cullin family profile domain-containing protein;Cullin neddylation domain-containing protein;Cullin-3)
- cul-1 (Cullin-1)
- cul-6 (Cullin-6)
- cul-5 (Cullin-5)
- cul-4 (Cullin-4)
- cul-2 (Cullin-2)

Further genes annotated to more specific terms (79):
- adpr-1 (WD and tetratricopeptide repeats protein 1;WD_REPEATS_REGION domain-containing protein)
- apc-1 (Anaphase-promoting complex subunit 1)
- apc-10 (Anaphase-promoting complex subunit 10)
- apc-11 (Anaphase-promoting complex subunit 11)
- apc-2 (Anaphase-promoting complex subunit 2)
- C14B1.3 (F-box domain-containing protein)
- C48D1.1 (Zer-1-like leucine-rich repeats region domain-containing protein)
- C53A5.11 (Kelch-like protein 10)
- C53A5.9 (Kelch repeat protein)
- cdc-26 (Anaphase-promoting complex subunit CDC26)
- cks-1 (Cyclin-dependent kinases regulatory subunit)
- csa-1 (WD_REPEATS_REGION domain-containing protein)
- dcaf-1 (DDB1- and CUL4-associated factor homolog 1)
- ebax-1 (SWIM-type domain-containing protein)
- elb-1 (Ubiquitin-like domain-containing protein)
- elc-1 (Elongin-C)
- emb-1 (Anaphase-promoting complex subunit emb-1)
- emb-27 (Cell division cycle protein 16 homolog)
- emb-30 (Abnormal embryogenesis protein 30)
- F15E6.9 (RING-type domain-containing protein)
- F44E5.2 (Zer-1-like leucine-rich repeats region domain-containing protein)
- F47D12.7 (Kelch repeat and BTB domain-containing protein F47D12.7)
- F47D12.9 (WD_REPEATS_REGION domain-containing protein;putative WD repeat-containing protein F47D12.9)
- F53G2.1 (Protein zyg-11 homolog B)
- fbxl-1 (F-box/LRR-repeat protein fbxl-1)
- fbxl-3 (Putative RNA-binding protein EEED8.10)
- fem-1 (Sex-determining protein fem-1)
- fem-2 (Protein phosphatase fem-2)
- fem-3 (Sex-determination protein fem-3)
- fsn-1 (F-box/SPRY domain-containing protein 1)
- fzr-1 (Fizzy-related protein homolog)
- fzy-1 (WD repeat-containing protein fzy-1)
- gadr-2 (Leucine-rich repeat-containing protein)
- gadr-3 (Gastrulation-defective protein 3)
- gadr-4 (uncharacterized protein)
- gadr-6 (Protein zer-1 homolog)
- gfi-3 (Protein gfi-3)
- H04D03.4 (Protein NLRC3)
- H24K24.2 (DUF2428 domain-containing protein;Leucine-rich repeat-containing protein 29;Protein NLRC3)
- inso-1 (BTB domain-containing protein)
- ivns-1 (BTB domain-containing protein)
- K05C4.3 (F-box/LRR-repeat protein)
- K05C4.9 (Protein zyg-11 homolog B)
- kel-1 (BTB domain-containing protein)
- kel-10 (Kelch repeat-containing protein kel-10)
- kel-20 (BTB domain-containing protein)
- kel-3 (BTB domain-containing protein)
- kel-8 (BACK domain-containing protein;BTB domain-containing protein;Kelch-like protein 8)
- lin-23 (F-box domain-containing protein;F-box/WD repeat-containing protein lin-23)
- lrr-1 (PIF1/LRR1 pleckstrin homology domain-containing protein)
- M18.6 (CULT domain-containing protein)
- mat-1 (Cell division cycle protein 27 homolog)
- mat-3 (Cell division cycle protein 23 homolog)
- mfb-1 (F-box domain-containing protein)
- R11D1.1 (WD_REPEATS_REGION domain-containing protein)
- rbx-2 (RING-box protein 2)
- rpm-1 (E3 ubiquitin-protein ligase rpm-1)
- sam-4 (BLOC-1-related complex subunit 5)
- skpt-1 (F-box domain-containing protein)
- skr-1 (Skp1-related protein)
- skr-10 (Skp1-related protein)
- skr-2 (Skp1-related protein)
- spe-26 (Spermatocyte protein spe-26)
- spsb-1 (B30.2/SPRY domain-containing protein;SPRY domain-containing SOCS box protein 1;SPRY domain-containing SOCS box protein 4)
- spsb-2 (SPRY domain-containing SOCS box protein 1)
- such-1 (Suppressor of spindle checkpoint defect 1)
- T01E8.1 (F-box domain-containing protein)
- vhl-1 (von Hippel-Lindau tumor suppressor homolog)
- wdr-23 (DDB1- and CUL4-associated factor 11 homolog)
- Y48G1C.12 (Anaphase-promoting complex subunit 10)
- Y50D7A.1 (DUF295 domain-containing protein;F-box domain-containing protein)
- Y53G8AR.8 (ATP synthase subunit s-like protein)
- Y55F3C.9 (ATP synthase subunit alpha;Leucine Rich Repeat family protein)
- Y71A12B.12 (Protein zer-1 homolog;Protein zyg-11 homolog B)
- Y71G12B.27 (Cyclin-dependent kinases regulatory subunit)
- Y9C9A.13 (uncharacterized protein)
- zeel-1 (TIR domain-containing protein)
- zer-1 (Zyg eleven-related protein 1)
- zyg-11 (Early embryogenesis protein zyg-11)

Identifier: GO:0031461
Synonyms: CRL complex; cullin complex
Parent terms: is a ubiquitin ligase complex
Child terms with annotated genes: anaphase-promoting complex (16); SCF ubiquitin ligase complex (22); Cul2-RING ubiquitin ligase complex (27); Cul3-RING ubiquitin ligase complex (13); Cul5-RING ubiquitin ligase complex (3); Cul4-RING E3 ubiquitin ligase complex (9)
